# ZHX1 (zinc fingers and homeoboxes 1)

Organism: Homo sapiens
Source: ChEA3 tissue library, osteoblast
Content: genes co-expressed with the factor in samples of this tissue

Co-expressed genes (300):
MAN1A2, SGMS2, LATS1, SCYL2, KLHL20, NAP1L3, CILK1, GNG12, SCAF11, TMEM117, FHIP2A, RAB3GAP1, GNAQ, DPP8, KRAS, LPGAT1, MBNL1, ZMYND11, PAFAH1B1, CAMSAP2, TMEM168, SOS2, RC3H2, MFAP3, KMT5B,
IDE, UBR3, FYTTD1, WWP1, HYCC2, CFAP97, AP4E1, CALD1, WDFY1, NEMF, STAM2, DPY19L3, ABHD13, LPP, PHF20L1, MTMR9, CLOCK, GSK3B, PDZD8, ANKRD13C, MTDH, AKT3, PPP2R5E, DNAJB14, SLAIN2,
RNF19A, PDIK1L, PRKACB, MAP9, PIGK, LMBR1, KIF1B, VCAN, AKAP11, URI1, PARVA, ZNF614, EDIL3, KIAA0232, SETD7, TASOR2, FBXO11, SHOC2, HCFC2, ARFIP1, FKTN, SLC37A3, ROCK2, BMPR2, PDLIM5,
CCDC186, FAR1, BTBD7, EXOC5, RALGAPB, UBLCP1, OR2C3, RBAK, USP47, PPIP5K2, EDEM3, TNKS2, RP11-113D6.10, USP38, DHX29, AGL, ATP11B, KLHL9, MAP4K5, NCKAP1, RAB30, CCDC6, SLC30A9, ZNF41, HEATR5A,
ZFR, HIPK1, SENP6, CALHM5, IREB2, PPP1R12A, ELMOD2, HIVEP1, HOOK3, KIF5B, TBCEL, RIMKLB, DNAJC3, ZMPSTE24, ZDHHC21, LRP6, ZNF449, ANKRD50, TRAPPC11, TMX3, STX12, SEC24B, CPEB2, FZD7, PTAR1,
ZBTB21, AFF4, SLC9A6, DAAM1, ZNF189, RSPRY1, CTTNBP2NL, SMC5, VPS36, PLEKHA8, PJA2, NIPBL, ZNF800, NEK7, AZIN1, ZBTB11, SEPTIN11, RBM41, SLC30A4, SCFD1, BACE1, ZNF287, FAM91A1, MMGT1, FBXO3,
VCL, AP1G1, ZNF81, PEAK1, MBLAC2, DTWD2, PRKAA1, SGMS1, PRKD3, YAP1, CLCC1, ZNF25, RAB6A, MAN2A1, CUL5, ADAMTS2, POLK, DICER1, EIF4E3, PABIR1, SPOPL, EVI5, STK17A, SEL1L, ATP11C,
AP5M1, SYNC, ENAH, TGFBR1, MAP2K4, DESI2, TAOK1, SYNJ1, ARB2A, MSRB3, MINDY3, OTUD4, HYCC1, MINDY2, TMEM181, ZNF12, SOS1, FBXL3, RDX, FBXO30, ZNF398, COG5, RAB18, CCSER2, YTHDF3,
NCOA7, NF1, ARMCX5, SRPK2, AFAP1, MYO1B, PRUNE2, IPO8, MARCHF7, BNIP2, RWDD4, ZNF615, CDC37L1, SMIM14, CR2, TEAD1, GNPDA2, PLS3, ZBTB6, CGGBP1, UFL1, IRAK4, SIKE1, MORC3, NHSL2,
MAPK1, KIF3A, SPAST, TM9SF3, VN1R83P, AMMECR1L, FSTL1, SEC24D, TMEM167B, EFR3A, IGLV5-52, ZFYVE16, TRMT13, ZMYM4, DIPK1A, ROCK1, MIA3, CEP290, SGPP1, USP16, VPS54, ATL1, YTHDC2, BPTF, GNB4,
PPM1A, ARID4B, UTP14C, C5orf24, ALDH1L2, SH3GLB1, ZNF507, PPP3CB, SETD2, DNAJC10, ZNF491, RNF11, ANKRD6, ENDOD1, CALU, ZNF566, PRKG1, MOB1B, TMTC3, SSR1, UPRT, ZNF146, SLC35B3, REEP3, SLC35F4,
ZNF616, DCUN1D1, GHR, MYNN, WDR47, VAMP7, TRAPPC8, ZNF134, MTPN, TMED10, ATRN, BBS7, CMPK1, ACTR2, FBXL17, SNTB2, SLC25A46, ATR, DNAH10OS, RPS6KB1, ETAA1, PALS1, BRD10, SGPL1, KDM1B
